microRNA set: positive regulation of fatty acid oxidation (GO:0046321)
Species: Mus musculus
Database: miEAA, GO Annotations indirect mature

microRNAs (22):
mmu-miR-10a-5p, mmu-miR-10b-5p, mmu-miR-124-3p, mmu-miR-129-5p, mmu-miR-146a-5p, mmu-miR-150-5p, mmu-miR-185-5p, mmu-miR-22-3p, mmu-miR-27a-3p, mmu-miR-27a-5p, mmu-miR-27b-3p, mmu-miR-3064-3p, mmu-miR-3473a, mmu-miR-363-5p, mmu-miR-466f-3p, mmu-miR-466m-3p, mmu-miR-466o-3p, mmu-miR-467b-5p, mmu-miR-467e-5p, mmu-miR-467h, mmu-miR-696, mmu-miR-882
